Organism: Homo sapiens
Source: Enrichr library Orphanet Augmented 2021
Set type: genes associated with a disease
Resource: http://www.orphadata.org/

Genes (101):
ACD, ADCK5, AIP, ANTKMT, ARFGAP1, ARHGDIA, ATP13A1, B3GAT3, B4GALT7, BBLN, BRAT1, CCDC124, CCDC22, CHMP1A, CLPP, COPE, CTU2, DDX49, DGCR6L, DOHH, E4F1, FAAP100, FAM174C, FASTK, FBXL15,
FBXL6, FLYWCH2, GLI4, GNB2, GPAA1, GPR137, GPS1, HAGHL, HGS, INTS11, JOSD2, KLHL17, LMF2, MCRIP1, METTL26, MIIP, MLST8, MPG, MRPL28, MRPL38, MZT2B, NCAPH2, NCLN, NDOR1, NFKBIL1,
NME3, NOC4L, NUBP2, NUDT16L1, OTUB1, OXLD1, PAXX, PEX16, PGLS, PIGQ, PUF60, RBM42, RCE1, RFNG, RHOT2, RNF126, RPUSD1, SCAMP3, SCAND1, SELENOO, SHARPIN, SIRT6, SLC25A22, SLC52A2, SLC75A1,
SMIM29, SNAPC2, SPATA2L, SSBP4, SSNA1, TBL3, TELO2, THAP7, TMEM115, TMEM222, TMEM259, TMUB1, TP53I13, TPRA1, TRABD, TRMT1, TRMT2A, TRMT61A, TSSC4, WDR18, WDR24, YIF1B, ZFPL1, ZFTRAF1, ZNF408,
ZNHIT2

Gene set: Larsen-like syndrome, B3GAT3 type ORPHA:284139
